Organism: Mus musculus
Source: Gene Ontology annotations
Aspect: biological process
Evidence codes: IDA direct assay

Genes annotated directly (2):
- Bad (BCL2-associated agonist of cell death): acts upstream of or within, IDA PMID:15231831
- Bcl2l11 (BCL2 like 11): acts upstream of or within, IDA PMID:15231831

GO term: symbiont-mediated activation of host apoptosis
A process in which a symbiont initiates, promotes, or enhances the normal execution of host apoptosis, leading to an increase in the frequency, rate or extent of apoptosis in the host cell. The host is defined as the larger of the organisms involved in a symbiotic interaction.
Identifier: GO:0052151
Synonyms: activation by organism of host apoptosis; activation by organism of host apoptotic programmed cell death; induction by organism of host apoptotic programmed cell death; induction by symbiont of host apoptosis; positive regulation by organism of host apoptotic programmed cell death; positive regulation by symbiont of host apoptotic process
Parent terms: is a symbiont-mediated killing of host cell; is a symbiont-mediated activation of host programmed cell death; is a symbiont-mediated perturbation of host apoptosis
